# DNA-binding transcription factor activity

Organism: Homo sapiens
Source: miEAA, miRPathDB GO Molecular function mature

microRNAs (182):
hsa-miR-1277-5p, hsa-miR-429, hsa-miR-488-5p, hsa-miR-211-5p, hsa-miR-5571-5p, hsa-miR-6832-3p, hsa-miR-1257, hsa-miR-27b-3p, hsa-miR-34c-5p, hsa-miR-33a-5p, hsa-miR-125b-5p, hsa-miR-605-5p, hsa-miR-6786-3p, hsa-miR-95-5p, hsa-miR-212-3p, hsa-miR-5701, hsa-miR-200b-5p, hsa-miR-181d-5p, hsa-miR-130b-3p, hsa-miR-101-3p, hsa-miR-106a-5p, hsa-miR-126-3p, hsa-miR-218-2-3p, hsa-miR-6826-5p, hsa-miR-708-5p,
hsa-miR-195-5p, hsa-miR-378a-3p, hsa-miR-624-3p, hsa-miR-424-5p, hsa-miR-92a-2-5p, hsa-miR-146a-3p, hsa-miR-6889-5p, hsa-miR-200c-3p, hsa-miR-23a-3p, hsa-miR-497-5p, hsa-miR-4278, hsa-miR-3117-3p, hsa-miR-18a-5p, hsa-miR-5681b, hsa-miR-106b-3p, hsa-miR-574-5p, hsa-miR-155-5p, hsa-miR-204-5p, hsa-miR-3685, hsa-miR-449a, hsa-miR-145-5p, hsa-miR-3175, hsa-miR-15a-5p, hsa-miR-31-5p, hsa-miR-548t-5p,
hsa-miR-140-5p, hsa-miR-4713-5p, hsa-miR-5700, hsa-miR-20a-5p, hsa-miR-200a-5p, hsa-miR-144-3p, hsa-miR-301b-5p, hsa-miR-6754-3p, hsa-miR-203a-3p, hsa-miR-10a-3p, hsa-miR-3177-3p, hsa-miR-6514-5p, hsa-miR-93-5p, hsa-miR-548c-3p, hsa-miR-335-3p, hsa-miR-7844-5p, hsa-miR-6867-3p, hsa-miR-27a-3p, hsa-miR-4666b, hsa-miR-214-3p, hsa-let-7f-1-3p, hsa-miR-4712-5p, hsa-miR-6731-5p, hsa-miR-200a-3p, hsa-miR-200b-3p,
hsa-miR-300, hsa-miR-17-5p, hsa-miR-4433a-3p, hsa-miR-6081, hsa-miR-30c-5p, hsa-miR-6512-5p, hsa-miR-1246, hsa-miR-6777-5p, hsa-miR-6833-3p, hsa-miR-153-5p, hsa-miR-656-3p, hsa-miR-190a-3p, hsa-miR-4666a-3p, hsa-miR-451a, hsa-miR-199b-5p, hsa-let-7a-3p, hsa-miR-22-3p, hsa-miR-181a-5p, hsa-miR-5011-5p, hsa-miR-141-3p, hsa-miR-19b-3p, hsa-miR-206, hsa-let-7f-2-3p, hsa-miR-135b-5p, hsa-miR-381-3p,
hsa-miR-4262, hsa-miR-4302, hsa-miR-203a-5p, hsa-miR-221-3p, hsa-miR-6809-3p, hsa-let-7b-3p, hsa-miR-9-5p, hsa-miR-3191-5p, hsa-miR-2277-5p, hsa-miR-6820-5p, hsa-miR-376a-3p, hsa-miR-182-5p, hsa-miR-513a-5p, hsa-miR-374a-5p, hsa-miR-6872-5p, hsa-miR-23b-3p, hsa-miR-185-5p, hsa-miR-181b-5p, hsa-miR-4504, hsa-miR-138-5p, hsa-miR-6873-3p, hsa-miR-629-3p, hsa-miR-130a-3p, hsa-miR-3921, hsa-miR-2681-5p,
hsa-miR-3162-3p, hsa-miR-3925-3p, hsa-miR-5090, hsa-miR-15b-5p, hsa-miR-450b-5p, hsa-miR-4467, hsa-miR-19a-3p, hsa-miR-126-5p, hsa-miR-510-5p, hsa-miR-4452, hsa-miR-183-3p, hsa-miR-34b-5p, hsa-miR-34a-3p, hsa-miR-6732-5p, hsa-miR-135a-5p, hsa-miR-29b-3p, hsa-miR-495-3p, hsa-miR-520d-5p, hsa-miR-524-5p, hsa-miR-8076, hsa-miR-548e-5p, hsa-miR-3692-3p, hsa-miR-181c-5p, hsa-miR-483-5p, hsa-miR-125a-5p,
hsa-miR-6083, hsa-miR-519c-3p, hsa-miR-4768-5p, hsa-miR-384, hsa-miR-98-3p, hsa-miR-3680-3p, hsa-miR-196b-5p, hsa-miR-10b-5p, hsa-miR-6845-3p, hsa-miR-8085, hsa-miR-515-5p, hsa-miR-1181, hsa-miR-2110, hsa-miR-9-3p, hsa-miR-26a-5p, hsa-miR-1825, hsa-miR-223-3p, hsa-miR-301a-5p, hsa-miR-5692a, hsa-miR-199a-5p, hsa-miR-21-5p, hsa-miR-4795-3p, hsa-miR-106b-5p, hsa-miR-770-5p, hsa-miR-296-3p,
hsa-miR-6878-5p, hsa-miR-519a-3p, hsa-miR-494-3p, hsa-miR-376b-3p, hsa-miR-4653-5p, hsa-miR-519b-3p, hsa-miR-548az-5p
